Organism: Mus musculus
Source: miEAA, GO Annotations indirect mature

microRNAs (223):
mmu-let-7a-5p, mmu-let-7b-5p, mmu-let-7c-5p, mmu-let-7d-5p, mmu-let-7e-5p, mmu-let-7f-5p, mmu-let-7g-5p, mmu-let-7i-5p, mmu-miR-101a-3p, mmu-miR-101b-3p, mmu-miR-103-3p, mmu-miR-106a-5p, mmu-miR-107-3p, mmu-miR-10a-5p, mmu-miR-10b-5p, mmu-miR-1187, mmu-miR-1192, mmu-miR-1194, mmu-miR-1195, mmu-miR-1198-5p, mmu-miR-1199-5p, mmu-miR-124-3p, mmu-miR-124-5p, mmu-miR-125a-3p, mmu-miR-125a-5p,
mmu-miR-125b-5p, mmu-miR-1264-3p, mmu-miR-126a-3p, mmu-miR-126a-5p, mmu-miR-128-3p, mmu-miR-129-5p, mmu-miR-1298-5p, mmu-miR-135a-5p, mmu-miR-136-5p, mmu-miR-138-5p, mmu-miR-139-3p, mmu-miR-139-5p, mmu-miR-141-3p, mmu-miR-144-3p, mmu-miR-145a-5p, mmu-miR-145b, mmu-miR-148a-3p, mmu-miR-149-5p, mmu-miR-152-3p, mmu-miR-153-3p, mmu-miR-155-5p, mmu-miR-15a-5p, mmu-miR-16-5p, mmu-miR-17-5p, mmu-miR-181a-5p,
mmu-miR-181d-5p, mmu-miR-183-5p, mmu-miR-184-3p, mmu-miR-1892, mmu-miR-18a-5p, mmu-miR-1906, mmu-miR-1912-3p, mmu-miR-192-5p, mmu-miR-1943-5p, mmu-miR-1948-3p, mmu-miR-1954, mmu-miR-1961, mmu-miR-1962, mmu-miR-1964-5p, mmu-miR-1968-5p, mmu-miR-1970, mmu-miR-199a-3p, mmu-miR-19a-3p, mmu-miR-19b-3p, mmu-miR-1b-5p, mmu-miR-200a-3p, mmu-miR-200b-3p, mmu-miR-200c-3p, mmu-miR-202-3p, mmu-miR-202-5p,
mmu-miR-205-5p, mmu-miR-206-3p, mmu-miR-208a-3p, mmu-miR-20a-5p, mmu-miR-210-3p, mmu-miR-214-3p, mmu-miR-215-5p, mmu-miR-216a-5p, mmu-miR-217-5p, mmu-miR-219a-5p, mmu-miR-21a-5p, mmu-miR-223-3p, mmu-miR-23a-5p, mmu-miR-24-3p, mmu-miR-26a-5p, mmu-miR-26b-5p, mmu-miR-27a-3p, mmu-miR-27b-3p, mmu-miR-291a-5p, mmu-miR-291b-5p, mmu-miR-297a-5p, mmu-miR-297b-3p, mmu-miR-297b-5p, mmu-miR-297c-5p, mmu-miR-298-5p,
mmu-miR-29a-3p, mmu-miR-29b-3p, mmu-miR-301a-3p, mmu-miR-301b-3p, mmu-miR-3059-5p, mmu-miR-3065-5p, mmu-miR-3071-5p, mmu-miR-3089-5p, mmu-miR-3098-3p, mmu-miR-30c-5p, mmu-miR-30e-5p, mmu-miR-3102-5p, mmu-miR-3106-5p, mmu-miR-324-3p, mmu-miR-324-5p, mmu-miR-326-3p, mmu-miR-328-3p, mmu-miR-329-3p, mmu-miR-33-5p, mmu-miR-335-3p, mmu-miR-338-5p, mmu-miR-339-5p, mmu-miR-340-5p, mmu-miR-343, mmu-miR-344d-3p,
mmu-miR-344e-3p, mmu-miR-344g-3p, mmu-miR-3470a, mmu-miR-3473a, mmu-miR-3473c, mmu-miR-34b-5p, mmu-miR-351-5p, mmu-miR-362-3p, mmu-miR-362-5p, mmu-miR-365-3p, mmu-miR-369-3p, mmu-miR-374b-5p, mmu-miR-382-5p, mmu-miR-383-5p, mmu-miR-3963, mmu-miR-409-3p, mmu-miR-410-3p, mmu-miR-425-5p, mmu-miR-429-3p, mmu-miR-448-3p, mmu-miR-450b-5p, mmu-miR-451a, mmu-miR-452-3p, mmu-miR-452-5p, mmu-miR-466a-3p,
mmu-miR-466a-5p, mmu-miR-466b-3p, mmu-miR-466c-3p, mmu-miR-466d-3p, mmu-miR-466d-5p, mmu-miR-466e-3p, mmu-miR-466e-5p, mmu-miR-466f-3p, mmu-miR-466f-5p, mmu-miR-466h-5p, mmu-miR-466i-3p, mmu-miR-466i-5p, mmu-miR-466j, mmu-miR-466k, mmu-miR-466l-5p, mmu-miR-466m-3p, mmu-miR-466m-5p, mmu-miR-466n-3p, mmu-miR-466n-5p, mmu-miR-466o-3p, mmu-miR-466p-3p, mmu-miR-466p-5p, mmu-miR-466q, mmu-miR-467f, mmu-miR-467g,
mmu-miR-471-3p, mmu-miR-485-5p, mmu-miR-486a-5p, mmu-miR-488-3p, mmu-miR-491-5p, mmu-miR-494-3p, mmu-miR-495-3p, mmu-miR-499-5p, mmu-miR-5101, mmu-miR-5106, mmu-miR-511-3p, mmu-miR-5114, mmu-miR-5120, mmu-miR-5125, mmu-miR-541-5p, mmu-miR-568, mmu-miR-590-3p, mmu-miR-599, mmu-miR-664-3p, mmu-miR-665-3p, mmu-miR-666-5p, mmu-miR-669a-3-3p, mmu-miR-669a-3p, mmu-miR-669c-3p, mmu-miR-669f-3p,
mmu-miR-669g, mmu-miR-669i, mmu-miR-669j, mmu-miR-669m-3p, mmu-miR-669m-5p, mmu-miR-669o-3p, mmu-miR-677-5p, mmu-miR-683, mmu-miR-684, mmu-miR-686, mmu-miR-687, mmu-miR-696, mmu-miR-706, mmu-miR-709, mmu-miR-712-5p, mmu-miR-741-3p, mmu-miR-758-3p, mmu-miR-760-3p, mmu-miR-7b-5p, mmu-miR-879-5p, mmu-miR-883a-5p, mmu-miR-9-5p, mmu-miR-98-5p

microRNA set: central nervous system development (GO:0007417)
